Organism: Mus musculus
Source: miEAA, MNDR precursor

microRNAs (2):
mmu-mir-30d, mmu-mir-25

microRNA set: Thyroid carcinoma anaplastic
